Organism: Homo sapiens
Source: miEAA, miRPathDB GO Biological process mature

microRNAs (1):
hsa-miR-182-5p

microRNA set: cyclic-nucleotide-mediated signaling
